Organism: Macaca mulatta
Source: Gene Ontology annotations
Aspect: biological process
Further genes annotated only to more specific terms: 577
Evidence codes: IEA electronic annotation

Genes annotated directly: involved in, IEA (201):
KCNA3, ITPR2, HVCN1, GABRR1, HCN3, GRIN2C, GABRR2, CACNA1I, CNGA4, GRIN2A, KCNH5, SFXN4, GRIA3, HCN4, TRPM5, KCNG3, GABRB3, TRPM3, CHRNE, TMEM266, ZNF319, GRIK3, HTR3B, HCN2, GABRR3,
CHRNB2, SLC4A5, TRPM4, CATSPER4, CHRND, SLC12A3, GLRA3, ZACN, FXYD1, WNK1, FXYD6, GABRE, KCNQ2, KCNB2, KCNV1, GRIN3B, GLRA2, TRPM8, TRPV4, KCNV2, GRIA4, CHRNA10, GRIN3A, TRPM2, GRID1,
CACNA1S, NALCN, P2RX4, KCNH1, GRIK4, KCNA4, SLC12A6, TRPM1, GRIN2D, GABRD, SCN3A, CACNA1C, TRPC4, KCNF1, CHRNA4, P2RX2, KCNMA1, TRPM7, KCNH7, GRID2, CHRNA9, GRIN2B, TRPV5, SFXN2, CACNA1D,
KCND2, GRIK2, KCNQ3, CACNA1B, CFTR, HTR3A, GABRB2, P2RX6, ITPR3, HTR3E, GRIN1, KCNA1, CATSPER1, KCND3, KCNB1, SLC12A8, CNGB3, SCN8A, CHRNA7, KCNQ1, SCN9A, SCN11A, A0A1D5QXE5, RYR1, KCNS1,
GABRA5, CHRNB1, GRIA1, KCNQ5, RYR3, GABRQ, KCNG2, TRPA1, P2RX1, KCNE3, KCNH2, CHRNG, CACNA1A, GABRA4, SCN4A, GABRB1, KCNH8, GRIK1, CHRNA5, GLRA4, SCN10A, CHRNA3, CATSPER2, GABRA2, SLC12A4,
KCNQ4, P2RX3, P2RX5, SCN1A, SLC9C1, TRPM6, SCN5A, KCNU1, KCNS2, CNGA1, P2RX7, GRIK5, TRPV2, CHRNA6, SFXN1, GABRG3, KCNE5, CATSPER3, ITPR1, TPCN2, CNGA3, KCNC2, GABRP, KCNC4, TRPC5,
GRIA2, GLRA1, SLC12A7, LOC719678, GABRG2, KCNH6, KCND1, KCNH3, KCNG1, TRPV3, KCNA7, RYR2, TRPV1, HCN1, GLRB, SLC12A1, GABRA1, SLC12A5, KCNS3, SFXN3, KCNA10, TRPV6, KCNA5, GABRA6, SLC4A10,
KCNC3, SLC12A2, CHRNB4, SFXN5, CNGA2, KCNE4, CHRNB3, CACNA1G, SCN2A, KCNG4, GABRA3, KCNA2, WBP1L, CACNA1F, HTR3C, MRPS6, SLC12A9, KCNH4, GABRG1, CHRNA2, KCNC1, CACNA1E, TPCN1, CHRNA1, KCNA6,
CACNA1H

GO term: monoatomic ion transport
The directed movement of a monoatomic ion into, out of or within a cell, or between cells, by means of some agent such as a transporter or pore. Monatomic ions (also called simple ions) are ions consisting of exactly one atom.
Identifier: GO:0006811
Parent terms: is a transport
Child terms with annotated genes: monoatomic cation transport (657); monoatomic anion transport (124); monoatomic ion transmembrane transport (707)
